Organism: Homo sapiens
Source: Probes & Drugs

Targets (7):
- FFP: biochemical pActivity 4.4
- MAPT (microtubule associated protein tau): biochemical pActivity 4.8
- TGR: biochemical pActivity 6.2
- SKA: biochemical pActivity 7.11
- POLB (DNA polymerase beta): biochemical pActivity 4.95
- TDP1 (tyrosyl-DNA phosphodiesterase 1): biochemical pActivity 4.65
- FBXO3 (F-box protein 3): biochemical pActivity 4.75

Compound: PD230146
